Organism: Homo sapiens
Source: Enrichr library BioPlex 2017
Set type: proteins that physically interact with the named protein or belong to its complex
Resource: http://bioplex.hms.harvard.edu/

Genes (11):
- PRICKLE3 (prickle planar cell polarity protein 3)
- BRAF (B-Raf proto-oncogene, serine/threonine kinase)
- RIN1 (Ras and Rab interactor 1)
- CGN (cingulin)
- KIAA0930 (KIAA0930)
- SPATA13 (spermatogenesis associated 13)
- PLEKHG5 (pleckstrin homology and RhoGEF domain containing G5)
- TESPA1 (thymocyte expressed, positive selection associated 1)
- SAMD4A (sterile alpha motif domain containing 4A)
- CDCA7 (cell division cycle associated 7)
- SMTNL2 (smoothelin like 2)

Set: YWHAH
